Organism: Homo sapiens
Source: Harmonizome dataset GDSC Cell Line Gene Expression Profiles
Set type: cell line
Association: gene-cell line associations by differential expression of gene across cell lines
Measurement: gene expression by microarray

High expression (407):
BCL3, DCPS, ACBD4, APCS, BABAM2, DDX52, PAX8, SLC7A8, PHYH, FOXO1, ANGPT2, CLSTN1, LAMA1, KPNB1, FUCA1, LOC440895, RHOF, SERPING1, RBP4, TPRA1, CLPTM1, GPX3, IGFBP1, SIRPG, ZC3HAV1,
LGALS14, PLEKHM2, TMED10, SLC35B1, TOB2, LEPROT, COIL, KIAA0513, RBCK1, SLC3A1, PADI1, HNF1B, CRP, PPFIBP2, SUPT4H1, MOAP1, GALE, SMYD5, PTPRR, SLC25A15, SYNE2, RAB5C, LITAF, C5AR1, AP2A2,
NLRP2, EPS8L1, UBE2Z, ANKRD40, WWC2, SOD2, RPL19, ARID5B, SLC10A2, CYP27A1, COX6B1, TRIB3, RBKS, SNF8, SHROOM2, PEX14, TMEM147, VCAN, TMED2, LRRC59, TNIP2, FLRT3, SIRPB1, SLC28A2, UBTD1,
LRP8, NPR1, RASSF7, GPRC5B, GAK, NFE2L1, HEYL, RRP12, CWC25, GRIN2D, RAB40B, ARL8B, SLC15A1, DNAJC16, HOXB6, DDI2, HOXB7, GALNT11, PLA2G2F, DHDDS, ORMDL2, CTDSP1, ACACA, OTUD7B, NFKBIB,
LAMC1, MED24, TBL3, SAMD4B, MYOM1, GNAT1, FGFR1, NKIRAS2, RPLP0, EIF1, SNRNP70, SEC61A1, CLCN7, GPR68, SLC7A5, PCGF2, FICD, METTL9, INO80B, APOM, DDOST, TTC21B, HSD17B2, RAB5A, OR10H2,
B4GALT7, APEH, ITPK1, KLHL21, COX6A1, AP3D1, SLC3A2, ATP6AP1, PSAP, EPAS1, ATP5MG, TOM1, PAF1, NSFL1C, PNPO, VHL, RPS16, PDIA6, OGFOD2, LIPC, SURF1, SLC14A2, SNX11, SLC2A11, KCNC4,
COQ6, SSR4, PCDHGB6, LHCGR, GAREM1, PSMB3, DDX24, SLC6A12, CYP2C9, XDH, KCNS1, PGBD5, ACVR1B, DVL1, PSMD3, CANX, CLDN10, EIF2B4, ATP5MC1, MRPL33, LEFTY2, XYLT2, LAMA5, PNMA3, TGM4,
DUSP3, ZNF593, KRTAP4-7, LORICRIN, EEF1A1, P4HB, RNASET2, CDK11B, UTP18, NDUFB1, BECN1, IRF3, CDK12, RPL13A, TINAGL1, TRIM25, COL4A3, ARF1, CCL24, SCNN1D, PDYN, SLC12A4, SLC12A7, MLNR, CDC42BPB,
HSPBP1, NBR2, NUDT18, ITGB3, IFNA21, ATP6V0E1, PI4K2A, APOL2, PNKP, MSRB1, PREB, MTF1, RPL23, NNMT, PDK2, TAS2R13, CBY1, ITM2B, FRYL, PLCB4, GORASP2, SECTM1, DNAI4, PPM1B, NOP53,
CDK5RAP3, PRSS8, SUPT5H, CSNK2A2, HUWE1, NPY6RP, SOCS7, LAMTOR5, AAK1, CSRP3, RPS2, EPX, SPP1, RPS5, MIA2, ECH1, IL2, INTS11, MPL, MKNK2, PATJ, TPT1, HS1BP3, KDELR1, FPR2,
IL36A, RBM19, NPC1, PLEKHH3, NARS1, RFK, RPL27, CDADC1, UBR4, DERL1, TMEM127, CEBPB, COL18A1, TMEM144, WBP2, PCDHA5, OR2S2, MOS, SPINT2, RPL12, PPM1G, DMTN, NME6, MAP3K19, COA3,
ALDH1A2, FHL2, RPS12, RPN1, BICD1, EEF1A2, FARP1, BAIAP2L2, RPS19, LMAN2, ITGB1, TIMM50, GNRHR, FBLN1, MKS1, CA10, RBP3, ERP29, IFNA17, MYF6, CALCOCO2, TNFAIP2, TSEN34, SYT12, LRPAP1,
CD5L, RSAD1, LILRA5, MRPS12, HOXD1, DFFA, PKDREJ, CSNK2A1, FLJ21369, GRB7, KIR2DS5, CCNP, ZSWIM8, TSGA10, MFHAS1, SEMA3B, IMPA2, ANXA4, CTH, PRDM14, SLC22A6, SLC17A4, SLC7A1, SND1, HOOK2,
ZNF410, RERE, IER3, TMEM47, RPL22, ERGIC3, RPS9, ZNF576, PIGG, PRSS16, LRRFIP1, WWC1, HDC, GPRC5C, TTTY2, NUP50, CLCN6, ECHDC2, PIP4K2B, KCNV1, LYPLA2, RUSC2, TFPI2, POLR2I, GCN1,
VPS33A, ROCK1, UQCRC1, EPS8L2, THAP3, C8B, WDR55, RPL41, ATP11A, ISOC2, CBFA2T2, HAGH, ECE1, UCP3, PRAMEF10, CST6, HIVEP2, AKAP8L, IFNA4, MT4, GCNT1, QPCT, CYP4F8, KRT36, COX4I1,
NUDT7, LHPP, HLF, ZNF205, STRN4, OFD1, SCAMP4, COASY, NDUFA3, IQCC, PSMD8, PCSK5, COL4A2, HOXD9, RPL32, CASC3, FMO2, RPS11, OR7C2, RPL15, GP2, SOX17, RPL28, ATP6V0C, CRYAB,
VRK3, CXCL14, GTF3C5, COPG1, NACA2, NPHS1, P2RX2

Low expression (271):
WASHC3 NR2C2 DBF4 ARPC5 KIAA0753 DUSP10 RACGAP1 LRIG2 CDC42SE1 CCDC15 DENND1A AP1S2 RPL23AP7 POP7 CUL4B UTP11 LSM5 TPST2 BRWD1 PDAP1 KDM6A KLHL7 XPO1 HSPB1 NUP85
PHTF2 EIF2B3 PRPSAP2 KYAT1 AKAP9 RPS6KA3 PPP1R7 DCK PSMC2 CDKN3 RPUSD2 MTR SLC35A1 NAPG ANKMY2 ZNHIT1 KIF15 ENY2 PAN2 OIP5 UQCRH RABEP1 MDH2 RTCA CEP97
MMP2 BTBD1 ZZEF1 DTWD1 PFKM DLD CTSK VPS26C IKBKE DYNLRB1 DMTF1 FXYD5 EXOSC8 NDC80 NUBP1 COX10 HPS1 EFEMP2 ADNP SRR TARBP1 POLQ SYNCRIP RAP1A REV3L
MBNL1 HDAC3 COMMD10 KIF3C APOLD1 ZNF3 KIF18A ITGAE BAHD1 KLHL20 FAM20B ARMC8 UBA7 EXOC4 EXOSC2 PCSK7 SNRPE KIF20A RABGAP1L POT1 SEPTIN2 MORC3 KCTD9 PPP4R3B ECT2
FCHSD2 PAFAH1B1 STX6 TMEFF1 HMOX2 SRP9 DEK ZNF706 PITPNC1 VAC14 WDR44 MRPL23 PTGER4 ANKRD26 TOGARAM1 KIF11 PPP2R2D GATAD1 RAP1GDS1 PPIP5K2 ASB1 UBA3 UBE2V2 EIF5A SAP30
ABCA11P ST3GAL5 TOPBP1 SLC12A9 CSTF2 SRGAP2 TPX2 HPRT1 HIVEP1 TRAF6 SUMO4 RAD1 PTTG1 UBE2D4 VBP1 NDUFS1 EID1 TP53I3 SEPTIN7 OSBPL8 DRG1 C2CD5 RALA TRDMT1 TM9SF4
RAD51D ZNF394 ZNF586 CHEK1 PARP1 BRIX1 ILKAP SEPTIN6 HADH YWHAE TMEM14A CCNE2 BUD31 PTTG3P RECQL KRIT1 PDS5B CENPE EXTL2 CMAS RFC3 DYNLL1 CDCA8 PUS7 NOL11
GGH MAK TRNAU1AP LDLR NUP107 ASNSD1 ZKSCAN5 FASTKD3 H3C4 SRI TCERG1 TP53BP2 CALHM2 PPWD1 USP18 COPS6 TTK CENPQ TMEM45A TMCC2 ARHGAP11A HAAO MOCS2 PDP1 ETFA
GAD2 SNTB2 HIRIP3 TOR1B NDE1 TTC13 LGALS1 SLC25A40 RMDN1 HEATR3 ADK PTPRE ZNF117 PLK1 LINS1 TYW2 BAZ1A SMPD1 TAF7 TGFBR3 FUBP3 ZNF175 DUT SLC27A5 PDLIM7
SDHAF3 OLA1 SLC35A5 NCOR1 BID IMPA1 HMGN4 PIGL ATR SPRR1B RFPL1S KBTBD2 NDUFA10 COPS2 DLGAP5 MANEA NMB RPS6KC1 DNAJC9 RNF146 MAP4K5 GATM THAP12 REEP1 STX8
ZNF22 RPA2 KDM4C CKS1B CEP55 SMC4 TLK1 F8 ZWILCH ALK BRCC3 CKAP5 LY6G5C CLCA1 PRKAR2B TRIM23 FHIT TPRKB NELFCD GUF1 SFXN1

Set: RMG-I
Human tumor cell line from ovarian mesonephroid adenocarcinoma. (BRENDA Tissue and Enzyme Source Ontology, BTO_0004930)
